gamma-aminobutyric acid transmembrane transporter activity
Homo sapiens, Gene Ontology annotations

Enables the transfer of gamma-aminobutyric acid from one side of a membrane to the other. Gamma-aminobutyric acid is 4-aminobutyrate (GABA).

Identifier: GO:0015185
Synonyms: 4-aminobutanoate transporter activity; 4-aminobutyrate transporter activity; GABA transporter activity
Parent terms: is a amino acid transmembrane transporter activity; is a carboxylic acid transmembrane transporter activity
Child terms with annotated genes: gamma-aminobutyric acid:sodium:chloride symporter activity (6); gamma-aminobutyric acid:proton symporter activity (3); gamma-aminobutyric acid:proton antiporter activity (1)
Aspect: molecular function
Evidence codes: IDA direct assay; IEA electronic annotation; ISS sequence or structural similarity

Genes annotated directly (6):
- NHERF1 (NHERF family PDZ scaffold protein 1): contributes to, ISS (occurs in plasma membrane; has target start location external side of plasma membrane; has target end location cytoplasmic side of plasma membrane)
- SLC32A1 (solute carrier family 32 member 1): enables, ISS; IEA
- SLC6A1 (solute carrier family 6 member 1): enables, ISS (has target start location external side of plasma membrane; has target end location cytoplasmic side of plasma membrane; occurs in hippocampal formation; happens during juvenile stage); IEA
- SLC6A13 (solute carrier family 6 member 13): enables, ISS (has target start location external side of plasma membrane; has target end location cytoplasmic side of plasma membrane; part of gamma-aminobutyric acid import)
- SLC6A6 (solute carrier family 6 member 6): enables, IDA PMID:40615403; IDA PMID:40789850; IDA PMID:41269860; ISS (occurs in plasma membrane; has target start location external side of plasma membrane; has target end location cytoplasmic side of plasma membrane); 2 more
- SLC7A14 (solute carrier family 7 member 14): enables, ISS; IEA

Further genes annotated to more specific terms (5):
- SLC6A12 (solute carrier family 6 member 12)
- SLC36A1 (solute carrier family 36 member 1)
- SLC6A11 (solute carrier family 6 member 11)
- SLC36A2 (solute carrier family 36 member 2)
- SLC6A8 (solute carrier family 6 member 8)
